# PMC8200445-JCSM-12-629-s001.xlsx-RRHO - Y RET Vs disuse-Gene Symbol RET

Organism: Homo sapiens
Source: Enrichr library Rummagene kinases
Set type: gene sets mined from supplementary tables of open-access papers
Resource: https://rummagene.com/

Genes (1564):
ABCA6, ABCC1, ABCC4, ABCG1, ABHD2, ABI2, ABLIM1, ABLIM3, ACAA1, ACAA2, ACACB, ACADS, ACADSB, ACADVL, ACLY, ACO2, ACOX3, ACP2, ACSL6, ACTN2, ACTR3, ACVR1, ACY1, ADAM19, ADAM23,
ADCY1, ADCY3, ADGRL2, ADK, ADM, ADRA1D, AFF1, AGFG1, AGGF1, AGL, AHCYL1, AHCYL2, AHR, AKAP1, AKAP11, AKAP3, AKR1A1, AKT3, ALDH1B1, ALDH4A1, ALMS1, ALPK3, AMD1, AMOT, AMOTL2,
AMPD3, AMT, ANGPTL2, ANK1, ANK3, ANKRD1, ANKRD12, ANP32B, ANXA2, ANXA2P2, ANXA4, ANXA6, ANXA7, AOAH, AOC3, AP1S2, AP2A2, AP3S1, AP4M1, APBB1, APLNR, APLP2, APOBEC2, APOC1, APOE,
APOM, APOOL, APP, AQP1, AQP4, ARB2A, ARCN1, ARFGAP2, ARG2, ARHGAP12, ARHGAP25, ARHGAP26, ARHGAP35, ARHGDIB, ARHGEF2, ARHGEF9, ARL4C, ARNT, ARPC1B, ARPP19, ARSB, ASAP2, ASB9, ASF1A, ASPA,
ASXL1, ATF3, ATF4, ATIC, ATOSB, ATP5F1A, ATP5MJ, ATP6V1A, ATP6V1B2, ATP8B3, ATRX, ATXN1, AUH, AURKA, AVPR1A, AVPR2, B3GALT2, BACH1, BAG1, BAZ1A, BBLN, BBS4, BCAT1, BCHE, BCKDK,
BCL2, BCL7B, BHLHE40, BID, BIN1, BLCAP, BLM, BMP5, BNIP3L, BPHL, BPTF, BRD1, BST2, BTBD3, BTBD8, C1QB, C1QBP, C1R, C1S, C2CD3, C8B, CA2, CA3, CALCOCO1, CALD1,
CALM1, CAMK2A, CAMK2G, CAMSAP2, CAND1, CAPN6, CAPZA1, CASP3, CASP7, CAV1, CAV2, CAVIN1, CBFB, CBLB, CBR1, CBX3, CBX7, CCDC6, CCDC69, CCL2, CCN1, CCN3, CCN4, CCN5, CCND2,
CCNG2, CCRL2, CD14, CD151, CD2, CD200, CD226, CD34, CD36, CD3D, CD44, CD55, CD59, CD63, CD74, CD83, CD86, CD9, CD93, CD99, CDC25B, CDC42EP3, CDH15, CDH5, CDH8,
CDK16, CDK6, CDK8, CDKN2A, CDKN2B, CDKN2C, CEACAM1, CEACAM5, CEACAM6, CEACAM7, CEBPG, CELF2, CENPC, CEP164, CEP57, CERS6, CETN2, CFAP20, CFH, CFI, CGREF1, CHAD, CHD1, CHI3L1, CHP1,
CHPF, CHRNA1, CHRNB1, CHRND, CHST1, CHST7, CHTOP, CIAPIN1, CIB2, CILP, CIRBP, CIZ1, CKMT2, CLCN5, CLDN5, CLDND1, CLEC10A, CLEC11A, CLPP, CLTA, CMA1, CNKSR2, CNOT3, CNOT4, COL15A1,
COL18A1, COL1A1, COL1A2, COL4A1, COL4A2, COL4A3, COL4A4, COL5A2, COL6A1, COL6A2, COL6A3, COQ2, COQ9, COX10, COX11, COX4I1, COX5A, COX6A2, COX6B1, COX7A1, COX7B, CPE, CPSF1, CPSF4, CPT1A,
CRAT, CREB5, CREBBP, CREBZF, CRELD1, CREM, CRIP2, CRY1, CRY2, CS, CSE1L, CSF1R, CSK, CSNK1A1, CSNK2B, CSPG4, CSRP2, CST6, CSTB, CTDNEP1, CTIF, CTNNBIP1, CTNS, CTPS1, CTSB,
CTSD, CTSK, CTSL, CTSO, CTSS, CTSV, CTTN, CX3CL1, CXCL10, CXCL11, CXCL9, CXCR4, CYB5A, CYFIP1, CYFIP2, CYLD, CYP4B1, CYRIA, DAAM2, DAB2, DACH1, DAPK2, DAXX, DCAF1, DCHS1,
DCLK1, DCTN6, DDB1, DDN, DDO, DDX11, DDX11L8, DDX12P, DDX17, DDX28, DDX46, DDX5, DECR1, DEGS1, DEK, DENND3, DENND4A, DENND5A, DESI2, DHFR, DHFR2, DHPS, DHRS3, DHX38, DIAPH2,
DIMT1, DIO2, DIO3, DIP2C, DKK3, DLD, DLG5, DLGAP4, DLK1, DMD, DMPK, DMTF1, DMXL2, DNAJB9, DNAJC11, DNAJC4, DNAJC6, DNALI1, DOCK1, DOCK10, DOCK4, DOP1B, DUSP5, DVL1, DVL1P1,
DYNC1H1, DYNC1I2, DYNLT1, DYRK3, DZIP3, E2F3, ECPAS, EDNRB, EEF1A1, EEF1A1P5, EFCAB14, EFEMP2, EFNA1, EFNA4, EFNB2, EFR3A, EGF, EGFR, EGR3, EIF1AX, EIF1AY, EIF2AK2, EIF2B4, EIF2S3, EIF2S3B,
EIF3A, EIF4E, EIF4E2, EIF4EBP2, ELMO1, EMP1, EN2, ENDOG, ENO1, ENO3, ENPEP, ENTREP1, ENTREP3, EPB41L1, EPB41L3, EPB42, EPHB3, EPS15, EPS8, ERAP1, ERBB3, ERC1, ERCC1, ERCC5, ERCC6,
ERLIN1, ESM1, ESRRA, ETF1, ETFA, ETFB, ETHE1, ETS1, ETV5, EVI2A, EVI2B, EXOC3, EXOC7, EXOSC10, EXOSC7, EXT1, EZH1, EZR, F13A1, F3, FABP3, FABP4, FABP5, FABP5P3, FADD,
FADS3, FAM114A1, FAM171A1, FAM50A, FAM50B, FAM76A, FASTK, FAT1, FBLN1, FBLN5, FBXL4, FBXO21, FCER1G, FCGR2A, FCGR2B, FCGR2C, FCGRT, FCN1, FCN2, FDX1, FDXR, FGF1, FGL2, FGR, FH,
FHIT, FHL1, FKBP1A, FKBP1C, FLI1, FLNC, FLOT1, FLOT2, FLT1, FMOD, FMR1, FOSL2, FOXC1, FOXN2, FOXO1, FOXO3, FPR2, FPR3, FRAT2, FRY, FSCN1, FST, FTL, FUBP1, FUCA1,
FUT1, FZD6, GABARAPL2, GABPA, GADD45A, GADD45B, GARS1, GATB, GATD3, GATM, GBF1, GBP1, GBP2, GBP3, GCDH, GCN1, GCSH, GDE1, GDI2, GEM, GGCT, GHITM, GHR, GIGYF2, GJA1,
GJA4, GLOD4, GLRX, GLUD1, GLUD2, GM2A, GNAL, GNG11, GNG5, GNG5B, GNL2, GOT2, GPAA1, GPNMB, GPRASP1, GPT, GPX1, GPX3, GPX4, GRAMD4, GREB1, GREM1, GRHPR, GSTO1, GSTT1,
GTF2A2, GTF2F1, GTF2I, GTPBP6, GUCY1A1, GUCY1A2, GYG1, GYPA, GYPB, GYPE, GYS1, GZMA, GZMB, GZMH, H1-2, H1-6, H2AZ2, H3-3A, H3-5, HABP4, HBEGF, HCLS1, HDAC1, HDAC3, HDAC4,
HDC, HDDC2, HDGF, HELZ, HEPH, HERC4, HEXA, HEXB, HEXIM1, HIBCH, HLA-DOA, HLA-DOB, HLA-DQA1, HLA-DQA2, HLA-DRA, HLX, HMBS, HMGB2, HMGCL, HMGCR, HMMR, HMOX1, HNRNPC, HNRNPCL1, HNRNPCL2,
HNRNPCL4, HNRNPDL, HOMER2, HOMER3, HOXA1, HOXB2, HOXB7, HPGDS, HPN, HS2ST1, HSBP1, HSD11B1, HSF2, HSP90AB1, HSP90AB3P, HSPA9, HSPB6, HSPD1, HSPG2, HTRA1, HUWE1, IAH1, ICAM1, ICMT, ID2,
IDH1, IDH3A, IDO1, IFFO1, IFI27, IFI27L1, IFI27L2, IFIT1, IFIT1B, IFIT2, IFIT3, IFITM1, IFITM3, IFNAR2, IFNGR2, IFT20, IGF1, IGFBP2, IGFBP5, IGFBP7, IGSF6, IK, IKBKB, IL10RB, IL1R2,
IL3RA, IL6R, IL7R, ILK, IMP4, IMPA1, IMPDH2, INHBB, INPP5A, INPP5J, INSIG1, INSIG2, IP6K1, IQGAP1, IQSEC1, IRAG2, IRF3, IRF7, IRF8, IRGC, ISCA1, ISCU, ISG15, ITGA7, ITGB3BP,
ITIH4, ITM2A, ITM2B, ITPKB, ITPRID2, ITSN2, JADE2, JAM3, JCAD, JMJD1C, JUN, KALRN, KAT2A, KAT2B, KAZALD1, KCNA5, KCNC1, KCNC4, KCND3, KCNJ8, KCNV2, KDELR1, KDM2A, KDM4A, KDM5A,
KDM5B, KDM5C, KDM7A, KDR, KHDRBS3, KHK, KIAA0040, KIDINS220, KIF13B, KIF1B, KIF22, KIF2A, KIT, KITLG, KL, KLF10, KLF11, KLF5, KLF6, KLHDC3, KLHL35, KLRB1, KPNA2, KRT10, LAMA4,
LAMB1, LAMP2, LAMTOR5, LAPTM5, LARP4B, LAS1L, LASP1, LBP, LCP1, LDHA, LDLR, LETMD1, LGALS1, LGALS3, LGALS3BP, LGI1, LGMN, LILRA1, LILRA2, LILRA3, LILRA4, LILRA6, LILRB1, LILRB2, LILRB5,
LIMK2, LIPA, LMNA, LMO1, LMO7, LMOD1, LPCAT3, LRP10, LRP3, LRP4, LRRN3, LSM1, LSM14A, LSM4, LTBP2, LTBP4, LUC7L3, LUZP1, LY86, LYN, LYSET, MACF1, MADD, MAGI1, MAN1A2,
MAN2A2, MAN2C1, MANF, MAP2K6, MAP3K5, MAP3K7, MAP4, MAP4K4, MAPK12, MAPKAP1, MAPKAPK2, MAPKAPK3, MAPRE2, MAPRE3, MAPT, MARCHF6, MASP1, MAST2, MAX, MBD4, MBOAT7, MCM4, MCM6, MDC1, MDM2,
MDN1, ME2, MECOM, MED8, MEF2A, MEIS2, MEOX1, MET, MFAP2, MFAP3L, MFHAS1, MFN2, MGLL, MGP, MGRN1, MGST2, MICAL2, MID2, MIF, MIOS, MKLN1, MLEC, MLF2, MLX, MLXIP,
MMACHC, MMP12, MMP24, MNDA, MOK, MPC2, MPI, MPP1, MPPE1, MRAS, MRC1, MRPL33, MRPL49, MRPS11, MRPS18B, MRS2, MSL3, MSN, MSR1, MSTN, MSX1, MTCL1, MTIF2, MTMR2, MTMR4,
MTSS1, MTX2, MVP, MX1, MX2, MXRA7, MYBPH, MYD88, MYF6, MYH10, MYH3, MYH8, MYH9, MYL1, MYL4, MYO1B, MYO1D, MYO1F, MYO7A, MYOC, MYOF, MYOG, MYOM1, MYOZ2, MYRIP,
MZF1, N4BP2L1, NAMPT, NAP1L1, NASP, NBR1, NCALD, NCOA3, NDC80, NDRG2, NDUFA1, NDUFA2, NDUFA5, NDUFA6, NDUFA7, NDUFA9, NDUFAB1, NDUFB1, NDUFC1, NDUFV1, NECAB3, NEDD4, NEDD4L, NEK2, NEO1,
NET1, NFATC3, NFE2L2, NFIL3, NFYA, NGDN, NID1, NID2, NINJ1, NIPBL, NIPSNAP2, NISCH, NKG7, NKTR, NLE1, NME4, NMI, NMT1, NNMT, NOAZFP, NOLC1, NONO, NOS1, NOS3, NOTCH2,
NOTCH3, NOTCH4, NPAS2, NPEPPS, NPM1, NQO1, NR1D2, NR2C1, NR4A3, NREP, NRG2, NRP1, NSD2, NSF, NT5C2, NTHL1, NTRK2, NUBP1, NUCB1, NUCB2, NUCLEOLIN, NUFIP1, NUMA1, OARD1, OAS2,
OAZ2, OBSL1, ODF2, OIP5, OLFM1, OLFML1, OLFML2A, OLFML2B, OPA1, ORC3, OSBPL8, OSMR, OSTF1, OTUD4, P2RX4, P2RX6, P2RY2, P4HB, PABPC4, PACS2, PADI2, PAFAH2, PAK1, PAM, PAMR1,
PAN2, PANX1, PAQR4, PARD3, PARM1, PARN, PARP1, PARVA, PARVB, PBX3, PBXIP1, PCBP1, PCBP2, PCBP4, PCDH17, PCLAF, PCM1, PCNT, PCOLCE, PCSK5, PDE4A, PDE4B, PDE5A, PDE6D, PDGFB,
PDGFRB, PDHA1, PDHX, PDK1, PDK2, PDZD2, PEA15, PEG3, PENK, PEX11A, PEX12, PFKFB1, PFKP, PFN1, PGAM2, PGAP4, PGD, PGK1, PGRMC2, PHB1, PHF1, PHF2, PHIP, PHKA1, PHLPP2,
PI4K2A, PICK1, PIK3CA, PIK3CG, PIM1, PIR, PITPNB, PITRM1, PKIA, PKIG, PKLR, PKM, PKNOX1, PKP1, PKP2, PKP4, PLA2G2A, PLAU, PLCB2, PLCB4, PLCE1, PLCG2, PLEKHB1, PLEKHO2, PLIN2,
PLIN3, PLK4, PLOD1, PLOD2, PLRG1, PLS3, PLTP, PLXNB1, PLXND1, PMP22, PNISR, PNP, PNRC1, POLD4, POLR2D, POLR2I, POLR2J, POLR2J2, POLR2J3, POMC, PON2, PPARG, PPFIBP1, PPIA, PPIG,
PPM1A, PPM1B, PPM1H, PPP1R12A, PPP1R26, PPP1R3D, PPP1R7, PPP2R3A, PPP2R5B, PPP5C, PQBP1, PRAF2, PRDM1, PRDX1, PRDX6, PRICKLE3, PRKAA2, PRKAB2, PRKAG1, PRKAR1A, PRKAR2B, PRKCA, PRKCI, PRNP, PRP4K,
PRPF3, PRPF31, PRPH2, PRPSAP1, PRRC1, PRRC2C, PRRG1, PRSS8, PRUNE2, PSAP, PSG1, PSG3, PSG4, PSG6, PSG7, PSG8, PSG9, PSKH1, PSMA4, PSMB8, PSMC1, PSMC3, PSMC6, PSMD3, PSMD7,
PSMD8, PSME4, PSPH, PTBP3, PTDSS1, PTGDS, PTGIS, PTHLH, PTMA, PTN, PTPN20, PTPN4, PTPRB, PTPRM, PTPRN2, PTPRO, PTPRR, PTTG1IP, PUM1, PVALB, PXDN, PYGO1, PYHIN1, QSOX1, R3HDM1,
RAB11A, RAB11FIP3, RAB11FIP5, RAB13, RAB22A, RAB30, RAB32, RAB3A, RAB40A, RAB40AL, RAB40B, RABGAP1L, RAD1, RAD51C, RALB, RALGPS1, RALY, RAP1B, RAP1BL, RAP2A, RAPGEF5, RARRES1, RASGRP2, RASGRP3, RASSF2,
RBBP7, RBCK1, RBFOX2, RBM14, RBM14-RBM4, RBM39, RBM5, RBM6, RBMS3, RBP1, RBPJ, RCAN2, RCBTB2, RCHY1, RCN2, RECK, RELB, REV3L, RFK, RFX5, RGN, RGS10, RHAG, RHBDF1, RHOA,
RHOB, RHOBTB1, RHOQ, RIN2, RIPOR2, RIT1, RMND5A, RNASE1, RNF10, RNF144A, RNF19B, RNF5, ROBO1, RPL15, RPL3, RPL3L, RPS28, RPS6KA2, RPS7, RRAD, RRAGD, RRAS, RRM1, RRS1, RSBN1,
RSU1, RTCA, RTF1, RTL8A, RTL8B, RTL8C, RUFY3, RUSC1, RUSC2, RXRG, RYR1, RYR3, S100A13, S100A4, S100A8, S100A9, S1PR1, SAFB, SAMD4A, SARS1, SART1, SART3, SASH1, SAT1, SCN2B,
SCNN1B, SCP2, SDHB, SDHC, SEC14L1, SEC16A, SEC24B, SEC24D, SEC31B, SEL1L3, SELENOW, SEMA3B, SEMA3C, SEMA3F, SEMA4D, SEPTIN4, SEPTIN7, SEPTIN9, SERBP1, SERINC3, SERINC5, SERPINA5, SERPINB1, SERPING1, SERPINH1,
SERPINI1, SETDB1, SF3A3, SF3B4, SFMBT1, SFPQ, SGCB, SGCE, SGCG, SGK1, SGMS1, SH2B2, SH3BP5, SH3GL1, SHB, SHMT2, SIK2, SIN3B, SIRPA, SKIC2, SKIL, SLC11A2, SLC1A4, SLC1A7, SLC23A2,
SLC25A3, SLC25A40, SLC29A2, SLC2A5, SLC31A2, SLC35A1, SLC35A3, SLC38A6, SLC39A14, SLC4A4, SLC4A7, SLC6A8, SLC7A1, SLC7A6, SLC9A6, SLC9A7, SLK, SLPI, SMAD1, SMAD9, SMAGP, SMARCA1, SMARCC1, SMARCC2, SMG7,
SMYD2, SNAP23, SNRNP70, SNX1, SNX3, SNX7, SOCS2, SOX4, SP100, SP4, SPAG9, SPARC, SPARCL1, SPCS2, SPICE1, SPRY1, SPRY2, SPRYD7, SPTA1, SQLE, SQSTM1, SREBF1, SREK1, SRM, SRP54,
SRP72, SRPX, SRRM1, SRSF4, SRSF5, SRSF7, SSBP2, ST3GAL6, ST6GAL1, ST6GALNAC2, ST8SIA4, STAB1, STAG1, STAM, STARD8, STAT1, STAT2, STAT6, STK10, STK25, STK38L, STK39, STOM, STX16, STX2,
SUCLA2, SULF1, SULT2B1, SUPT3H, SUPT5H, SUPT6H, SUPV3L1, SV2B, SVIL, SWAP70, SYF2, SYNCRIP, SYNGR1, SYNGR2, SYNJ2, SYNPO, SYT11, TAB1, TAF12, TBC1D9, TBKBP1, TBL2, TCTA, TEAD3, TENM4,
TENT4A, TEP1, TERF2IP, TGFB1I1, TGFB3, TGIF1, TGIF2, TGOLN2, THAP12, THBS3, THBS4, THEMIS2, THSD7A, THUMPD1, THY1, TIMM17A, TIMP4, TKT, TLE2, TLE4, TLE5, TLR5, TM4SF1, TM9SF1, TMCC1,
TMED3, TMED5, TMEM11, TMEM123, TMEM186, TMEM243, TMEM59, TNC, TNFRSF1A, TNFRSF21, TNFRSF25, TNKS, TNN, TNNC1, TNNI1, TNRC6B, TOE1, TOR1AIP1, TP53, TP53I11, TPBG, TPM4, TPO, TPPP, TPR,
TRA2A, TRAF5, TRAK2, TRAM2, TRIB2, TRIM28, TRIM33, TRIM9, TRIO, TRPC4AP, TRRAP, TSC22D1, TSFM, TSPAN9, TSPYL2, TSPYL4, TSR2, TST, TTBK2, TTLL12, TTLL4, TULP3, TUSC3, TXLNA, TXNIP,
TXNL1, TYROBP, U2AF1, U2SURP, UBA1, UBE2C, UBE2E3, UBE2G1, UBE2H, UBE2L6, UBE3C, UBE4A, UBFD1, UBN1, UBQLN2, UBR5, UBXN4, UCHL3, UCKL1, UCP2, ULK1, UNC13B, UNC5B, UPF3A, UQCRB,
UQCRC2, UROD, USF2, USO1, USP10, USP5, UTRN, VAMP5, VAMP8, VASH1, VCAM1, VCL, VDAC2, VEGFB, VGLL4, VLDLR, VPS26C, WARS1, WASHC2A, WASHC2C, WBP4, WDFY3, WDR1, WDR62, WDR77,
WEE1, WIPF1, WNK1, WNT11, WNT4, WSB1, XRCC1, XRCC5, YES1, YKT6, YPEL1, YWHAB, YWHAZ, ZBTB20, ZBTB40, ZBTB5, ZC3H15, ZC3H3, ZDHHC3, ZEB1, ZFHX3, ZFP36, ZFP36L1, ZFP36L2, ZFP37,
ZFX, ZMYND11, ZNF207, ZNF22, ZNF23, ZNF24, ZNF266, ZNF274, ZNF45, ZNF561, ZNF562, ZXDA, ZXDB, ZZZ3

Study: PMC8200445
